Relations of Homo sapiens TBX1 in curated interaction databases, through Pathway Commons

TBX1 interacts with PIPSL (BioGRID) [PMID 33961781]; RIPPLY3 (IntAct/BioGRID) [PMID 30241482, 33961781]; TERF1 (BioGRID) [PMID 20811636]; TERF2 (BioGRID) [PMID 20811636]; TLE1 (BioGRID) [PMID 33961781]; TRIM25 (BioGRID) [PMID 29117863].